PLPPR1 (Homo sapiens): relations recorded in MSigDB transcription factor motif sets

PLPPR1 has its expression controlled by AR; EGR2; EGR3; FOXO4; HNF4A; LEF1; MYOD1; NR2F2; NR3C1; ONECUT1; OR5I1; PITX2; PPARA [PMID 19710929]; SOX9; TCF3.